Organism: Canis lupus familiaris
Source: Gene Ontology annotations
Aspect: biological process
Evidence codes: IBA biological aspect of ancestor; IEA electronic annotation

Genes annotated directly (1):
- HFM1 (helicase for meiosis 1): involved in, IBA

Genes annotated directly: involved in, IBA; IEA (9):
ERCC4 ANKLE1 CENPS SLX4 MEIOB TOP2B CENPX MUS81 SNRNP200

Genes annotated directly: involved in, IEA (5):
A0A8I3N126, A0A8I3P6F9, EME1, FANCM, TOP2A

GO term: resolution of meiotic recombination intermediates
The cleavage and rejoining of intermediates, such as Holliday junctions, formed during meiotic recombination to produce two intact molecules in which genetic material has been exchanged.
Identifier: GO:0000712
Parent terms: is a meiosis I cell cycle process; part of reciprocal meiotic recombination
